neuromuscular junction development
Xenopus laevis, Gene Ontology annotations

A process that is carried out at the cellular level which results in the assembly, arrangement of constituent parts, or disassembly of a neuromuscular junction.

Identifier: GO:0007528
Synonyms: neuromuscular junction organization
Parent terms: is a synapse organization
Aspect: biological process
Evidence codes: IEA electronic annotation; IMP mutant phenotype; ISS sequence or structural similarity

Genes annotated directly (5):
- musk.S (muscle associated receptor tyrosine kinase S homeolog): acts upstream of or within, IEA
- mdk.L (midkine L homeolog): acts upstream of or within, ISS
- dnaja3.L (DnaJ heat shock protein family (Hsp40) member A3 L homeolog): acts upstream of or within, IEA
- dnaja3.S (DnaJ heat shock protein family (Hsp40) member A3 S homeolog): acts upstream of or within, IEA
- mdk.S (midkine S homeolog): acts upstream of or within, IMP PMID:9361288
